Organism: Homo sapiens
Source: miEAA, miRPathDB GO Biological process mature

microRNAs (1):
hsa-miR-4313

microRNA set: left lung development
